microRNA set: NONHSAG033879
Species: Homo sapiens
Database: miEAA, NPInter mature

microRNAs (2):
- hsa-miR-125a-3p
- hsa-miR-1306-3p
